GOBP_SPHINGOMYELIN_METABOLIC_PROCESS
Mus musculus, MSigDB 2026.2.Mm, GO biological process

sphingomyelin metabolic process

Exact source: GO:0006684

Members (30):
Abca2, Abca8a, Abca8b, Asah1, Cers1, Cers4, Cers5, Cert1, Degs1, Degs1l, Enpp7, Gm6993, Kdsr, Osbp, Pemt, Prkcd, Psap, Samd8, Sgms1, Sgms2, Smpd1, Smpd2, Smpd3, Smpd4, Smpd5,
Smpdl3b, Sptlc1, Sptlc2, Sptssa, Vapa
